Curated Gene Ontology annotations of one organism
Evidence codes: IMP mutant phenotype

plasmid partitioning (biological process, GO:0030541)
- Bp8pC_027 (Actin homologue MreB-like C-terminal domain-containing protein): involved in, IMP PMID:25344242

Organism: Bacillus phage Bp8p-C
